Organism: Macaca mulatta
Source: Gene Ontology annotations
Aspect: biological process
Evidence codes: IBA biological aspect of ancestor; IEA electronic annotation

Genes annotated directly: involved in, IBA (11):
- IFNA10 (interferon, alpha 10)
- IFNA13 (interferon, alpha 13)
- IFNB1 (interferon beta 1)
- IFNK (interferon kappa)
- LOC106995851 (interferon alpha-6)
- LOC694631 (interferon alpha-1/13)
- LOC709755 (interferon alpha-8)
- LOC710487 (interferon alpha-14)
- LOC710568 (interferon alpha-4-like)
- LOC710751 (interferon alpha-4-like)
- LOC711329 (interferon omega-1)

Genes annotated directly: involved in, IEA (4):
- IRAK3 (interleukin 1 receptor associated kinase 3)
- RIGI (RNA sensor RIG-I)
- TICAM1 (TIR domain containing adaptor molecule 1)
- TLR3 (toll like receptor 3)

Further genes annotated to more specific terms (11):
OAS1 OAS3 PQBP1 ZCCHC3 DHX9 ZC3HAV1 MAVS MUL1 CGAS STING1 IFIT1

GO term: response to exogenous dsRNA
Any process that results in a change in state or activity of a cell or an organism (in terms of movement, secretion, enzyme production, gene expression, etc.) as a result of an exogenous double-stranded RNA stimulus.
Identifier: GO:0043330
Synonyms: response to exogenous double-stranded RNA
Parent terms: is a response to dsRNA
Child terms with annotated genes: cellular response to exogenous dsRNA (12)
